Gene list: Metastatic Intraocular Melanoma
Species: Homo sapiens
Database: Harmonizome dataset DisGeNET Gene-Disease Associations
Link: https://www.disgenet.org/browser/0/1/0/C4725091
Set type: disease
Association: gene-disease associations curated from genetic association studies
Measurement: genetic association by data aggregation from genome-wide association and other genetic association studies

Genes (52):
AKT1, ASAH1, BRAF, CCR7, CD163, CD274, COL11A2, CREB1, CTLA4, CXCR4, EPHB2, GNA11, GNAQ, HDAC9, HGF, HIF1A, HSP90AA1, IDO1, IFNA1, IFNA13, IFNG, KIT, MAP2K1, MAP2K7, MAPK1,
MBD4, MC1R, MYC, NES, PARP1, PDCD1, PHPT1, PIK3CA, PIK3CB, PIK3CD, PIK3CG, PRAME, PRKCA, PRKCB, PRRT2, S100A2, SETD2, SF3B1, SOX3, SPANXA1, SPANXA2, SPANXC, SPANXD, SPP1, TYR,
VIM, WEE1
